# developmental and epileptic encephalopathy 26

Organism: Xenopus laevis
Source: Alliance of Genome Resources disease annotations
Evidence codes: IEA electronic annotation

A developmental and epileptic encephalopathy characterized by onset in the first years of life of seizures, developmental delay, intellectual disability, poor speech, and behavioral abnormalities that has material basis in heterozygous mutation in the KCNB1 gene on chromosome 20q13.

Associated genes (2):
- kcnb1.L (potassium channel, voltage gated Shab related subfamily B, member 1 L homeolog): implicated via orthology, IEA based on KCNB1 (Hsa)
- kcnb1.S (potassium channel, voltage gated Shab related subfamily B, member 1 S homeolog): implicated via orthology, IEA based on KCNB1 (Hsa)

Identifier: DOID:0080461
Synonyms: DEE26; early infantile epileptic encephalopathy 26; EIEE26; epileptic encephalopathy-26; KCNB1-related disorder
Parent terms: is a early infantile epileptic encephalopathy; is a autosomal dominant disease; is a developmental and epileptic encephalopathy
